Organism: Homo sapiens
Source: Harmonizome dataset Pathway Commons Protein-Protein Interactions
Set type: interacting protein
Association: protein-protein associations from low-throughput or high-throughput protein-protein interaction data
Measurement: association by data aggregation

Genes (5):
KCNV1, GRB2, KCNB1, KCNG3, KCNG4

Gene list: KCNB2
potassium channel, voltage gated Shab related subfamily B, member 2. Voltage-gated potassium (Kv) channels represent the most complex class of voltage-gated ion channels from both functional and structural standpoints. Their diverse functions include regulating neurotransmitter release, heart rate, insulin secretion, neuronal excitability, epithelial electrolyte transport, smooth muscle contraction, and cell volume. Four sequence-related potassium channel genes - shaker, shaw, shab, and shal - have been identified in Drosophila, and each has been shown to have human homolog(s). This gene encodes a member of the potassium channel, voltage-gated, shab-related subfamily. This member is a delayed rectifier potassium channel. The gene is expressed in gastrointestinal smooth muscle cells. [provided by RefSeq, Jul 2008] (NCBI Entrez Gene Database, 9312)
Link: http://www.ncbi.nlm.nih.gov/gene/9312
